Organism: Homo sapiens
Source: ChEA3 tissue library, fibroblast
Content: genes co-expressed with the factor in samples of this tissue

Co-expressed genes (300):
AC008173.1, RP11-751L19.1, RP11-2P2.1, SMARCE1P7, LINC00328-2P, RP11-1113L8.7, KRT8P6, KRT8P33, RP11-647O20.1, RP11-78E6.1, KRT8P10, HCAR3, RP11-678G14.5, PXT1, RP11-431K24.2, KRTAP15-1, ETF1P3, CYP2A13, RP11-326L9.2, CYP2D6, IL6STP1, PRB1, ANKRD33, MYO1H, RP5-966M1.5,
CTD-2024I7.1, CH17-223I5.7, NEURL2, SPANXD, IFNA5, MTND4P11, AC002553.4, RTL1, RP11-332E4.1, PTTG1P1, AC007041.2, CHCHD2P5, TSGA10, RP11-700P18.1, RP11-274B21.5, H2BP1, RP3-522D1.2, VDAC1P11, ABRA, ZSCAN23, ZNF750, CTD-2353N24.1, ZNF780A, YWHAZP8, USP9YP25,
ATP8B5P, ANTXRL, RP13-210D15.4, HMGB3P26, ZBTB45P1, DCAF13P2, KCNE5, CTC-461H2.2, RPL9P30, MYL6P4, KRT8P30, RP11-432B6.1, WDR35, KLHDC10, RP11-162G10.1, AURKAP1, RPL6P8, RBKS, CTD-3107M8.2, NDUFS5P1, ADAM21, RP11-325E14.5, RP5-1163L11.2, ADIPOR1P2, RP11-613H2.1,
NXPE1, RP11-295H24.3, P2RX6P, KRT8P23, NFYAP1, RP11-365D23.4, C9orf43, RP11-956A19.1, RP11-690D19.4, RP11-321E8.8, AC009237.11, FAM81A, AC016724.6, RP11-144C9.1, CUL4B, HSPA8P16, AC069368.3, RPS4XP14, RBBP4P2, RP13-33H18.1, SKIC3, AC005351.1, SMIM9, CTF2P, GPRC5D,
CHCHD4P2, NEU3, ZNF324B, RP11-686D22.3, RP11-570P14.1, MLLT10P1, SEMA4G, HIGD1AP4, RP11-829H16.1, BCRP5, SPCS3, SPANXN1, OR3A1, RABGGTB, OR7E102P, RP11-578F21.2, LSM3P2, RP11-402P6.3, RP11-402P6.4, BCRP7, CBX8, RP11-252I14.1, FCF1P2, ZNF702P, GAPVD1,
PALS1, RBM43P1, RP11-609L23.2, PSTPIP1, RP11-673D15.9, RASA2, MTND6P18, TAS2R64P, RAB8B, WDR11, DNM1L, UHMK1, AC108448.2, MYL12BP1, RP11-529A4.4, RP11-293K19.1, RP11-58C22.1, RP11-5G18.2, ELK4, ZNF784, EXOC8, FGF2, KRTAP1-5, EARS2, ZNF887P,
BFAR, STX19, FBN2, MACIR, LIMD1, PIK3CA, ABHD15, MMAA, AC013264.1, IQCH, ZSCAN4, RP4-669P10.19, RP11-288D15.1, ATP13A3, SPPL2B, MED17, RP11-640N20.5, ABHD5, PURB, ERICH5, RP11-678B3.1, ELL2, RPL32P26, MAML2, RP11-104G3.7,
ADAMTS6, TXNRD1, WNT5A, NIP7P3, FTH1P2, SMPDL3A, ARL13B, RPL21P133, ZBED6, NRIP1, RP11-529H22.1, RNGTT, NBPF15, LCA5, VWA8, RPL7P53, ANKRD50, PDCL3P1, AJUBA, HEATR1, ARSDP1, RP11-265D19.6, CYP2G1P, SMURF2, RIC1,
LEMD3, BOLA3P1, CAP2P1, ZNF484, GOPC, RBMX, RALGAPB, ENTPD4, RP11-168A11.4, ASZ1, SNX18P8, NRDC, RP11-662B19.1, SLCO1B3, RP11-136C24.3, RPL12P29, HINT1P1, RP11-1109M24.7, DNAJC13, HTATSF1P2, FMNL1, MARK2P4, CTXN2, ASNSD1, GPAA1P1,
ITGB1, GS1-124K5.9, OLFM5P, RAD23BP3, NCOA4, TFRC, SNX25, NBEAL1, BBS10, DOCK7, PPP4R2, AC007325.3, AC023491.1, USP9YP10, ANKRD27, SMC5, HP1BP3, RP11-61N20.3, DDX3X, LTN1, ASAP2, CXCR6, MAP3K14, MED23, ADGRG6,
DRC2, TNRC18P2, RPL21P8, EPPIN, RGP1, TMEM38B, MTRF1LP2, SMG8, UST, SRSF9P1, ZBTB38, ZP4, SPECC1L, RHOBTB3, PMM2P1, AL121657.4, UTP25, ZNF792, AC073264.10, PRKAA1, CH507-145C22.2, AC007394.3, HEATR5B, HMGB3P14, ZBTB33,
SBNO1, RP11-140L24.3, C19orf73, RP11-91K8.2, TVP23BP2, AC104304.4, OBI1, SIRPAP1, RP11-104C4.6, RPL31P15, AK4P2, SACS, ERBIN, ABCE1, EIF4A2P4, C5, RP11-566K19.11, AP4E1, FBXW2, GTF2A1, FAM106A, ARB2BP, METTL15P1, OCRL, MFN1

Transcription factor: TIGD2 (tigger transposable element derived 2)
